SLC35F6 (Homo sapiens): relations recorded in curated interaction databases

SLC35F6 interacts with ACP5 (IntAct/BioGRID/HPRD) [PMID 16169070]; ACP6 (IntAct/BioGRID/HPRD) [PMID 16169070]; ALDH2 (IntAct/BioGRID/HPRD) [PMID 16169070]; AQP3 (BioGRID) [PMID 33961781]; AQP6 (IntAct/BioGRID) [PMID 32296183]; ATF2 (BIND) [PMID 15546613]; ATP6AP2 (IntAct/BioGRID) [PMID 26496610]; ATP6V1A (IntAct) [PMID 21674799]; ATP6V1B1 (BioGRID) [PMID 21674799]; CBARP (IntAct/BioGRID) [PMID 32296183]; CERS4 (IntAct/BioGRID) [PMID 32296183]; CLUAP1 (BioGRID) [PMID 29615496]; COIL (BioGRID) [PMID 34079125]; CRELD1 (BioGRID) [PMID 33961781]; CTNNB1 (BIND) [PMID 15735679]; E2F1 (BIND) [PMID 11799067, 15619620]; E2F3 (BIND) [PMID 11799067]; E2F4 (BIND) [PMID 11799067, 15525513, 15782160]; ELAVL1 (BioGRID) [PMID 19322201]; ESR1 (BIND/IntAct/BioGRID) [PMID 15345050, 31527615]; FLI1 (BIND) [PMID 16007217]; FOLR1 (IntAct/BioGRID) [PMID 32296183]; FOXO3 (BIND) [PMID 15688014]; GJA8 (IntAct/BioGRID) [PMID 32296183]; GPR12 (BioGRID) [PMID 33961781].
SLC35F6 interacts with GPR152 (IntAct/BioGRID) [PMID 32296183]; GPR17 (BioGRID) [PMID 33961781]; HIF1A (BIND) [PMID 15780936]; IFT70B (IntAct/BioGRID) [PMID 27173435]; JUN (BIND) [PMID 15546613]; KIAA0087 (IntAct/BioGRID) [PMID 16169070]; KIAA0232 (IntAct/BioGRID) [PMID 16169070]; KLK15 (BioGRID) [PMID 33961781]; KRBOX4 (IntAct/BioGRID) [PMID 26496610]; LAMP1 (BioGRID) [PMID 35271311]; LRRC55 (BioGRID) [PMID 33961781]; MBD1 (BIND) [PMID 14633992]; MBD2 (BIND) [PMID 14633992]; MBD3 (BIND) [PMID 14633992]; MBOAT1 (IntAct/BioGRID) [PMID 26496610]; MECP2 (BIND) [PMID 14633992]; MGARP (BioGRID) [PMID 33961781]; MS4A7 (IntAct/BioGRID/HPRD) [PMID 16169070]; MYC (BIND/BioGRID) [PMID 15780936, 36424410]; NDUFA4L2 (IntAct/BioGRID/HPRD) [PMID 16169070]; NES (IntAct/BioGRID) [PMID 26496610]; NPC1 (BioGRID) [PMID 33144569]; NRG1 (BioGRID) [PMID 33961781]; NSG2 (BioGRID/HPRD) [PMID 16169070]; OAT (IntAct/BioGRID/HPRD) [PMID 16169070].
SLC35F6 interacts with ORAI1 (BioGRID) [PMID 33961781]; P2RY10 (BioGRID) [PMID 33961781]; PARP2 (IntAct) [PMID 21812934]; PLEKHA4 (BioGRID) [PMID 31091453]; POLR2A (BIND) [PMID 15899964]; PSMG2 (IntAct/BioGRID/HPRD) [PMID 16169070]; RAMP3 (BioGRID) [PMID 33961781]; RBL2 (BIND) [PMID 15525513]; SEC11A (BioGRID/HPRD) [PMID 16169070]; SEPHS1 (IntAct/BioGRID/HPRD) [PMID 16169070]; SERPINH1 (IntAct/BioGRID/HPRD) [PMID 16169070]; SLC25A5 (IntAct) [PMID 19154410]; SLC5A4 (BioGRID) [PMID 33961781]; SP1 (BIND) [PMID 15780936]; SUCO (IntAct/BioGRID) [PMID 26496610]; TAF1 (BIND) [PMID 15899964, 15988478]; TBPL1 (IntAct/HPRD) [PMID 16169070]; TCEAL4 (IntAct/BioGRID) [PMID 26496610]; TIMMDC1 (IntAct/BioGRID) [PMID 32296183]; TMEM106B (BioGRID) [PMID 35271311]; TMEM115 (HPRD) [PMID 16169070]; TMEM14B (IntAct/BioGRID) [PMID 32296183]; TMEM63B (IntAct/BioGRID) [PMID 26496610]; TOMM40 (IntAct/BioGRID) [PMID 26496610]; TP53 (BIND) [PMID 15780936, 16009130].
SLC35F6 interacts with TTYH1 (BioGRID) [PMID 33961781].